Relations of Homo sapiens ADCK5 in curated interaction databases, through Pathway Commons

ADCK5 interacts with ATF1 (BioGRID) [PMID 25192599]; C1QBP (BioGRID) [PMID 27499296]; CHCHD2 (BioGRID) [PMID 27499296]; FUS (BioGRID) [PMID 25192599]; HOGA1 (BioGRID) [PMID 27499296]; HSPA6 (IntAct/BioGRID) [PMID 21988832]; IMMT (BioGRID) [PMID 27499296]; NOTCH2NLA (IntAct/BioGRID) [PMID 25416956, 31515488]; NUDCD2 (BioGRID) [PMID 32665550]; PMPCB (BioGRID) [PMID 27499296]; RHOD (IntAct/BioGRID) [PMID 21988832]; STOML2 (BioGRID) [PMID 27499296]; TMEM160 (BioGRID) [PMID 33961781]; TNS2 (IntAct/BioGRID) [PMID 25814554]; TP53 (BioGRID) [PMID 32807901]; ZMPSTE24 (BioGRID) [PMID 33961781].